# FAM114A2

Organism: Homo sapiens
Source: miEAA, NPInter mature

microRNAs (28):
- hsa-miR-892b
- hsa-miR-411-3p
- hsa-miR-23a-3p
- hsa-miR-3176
- hsa-miR-488-3p
- hsa-miR-936
- hsa-miR-20a-3p
- hsa-miR-548a-3p
- hsa-miR-518a-3p
- hsa-miR-23c
- hsa-miR-200c-3p
- hsa-miR-379-3p
- hsa-miR-527
- hsa-miR-1251-5p
- hsa-miR-217-5p
- hsa-miR-193a-3p
- hsa-miR-103a-2-5p
- hsa-miR-193b-3p
- hsa-miR-329-3p
- hsa-miR-23b-3p
- hsa-miR-548f-3p
- hsa-miR-448
- hsa-miR-429
- hsa-miR-942-5p
- hsa-miR-130a-3p
- hsa-miR-1976
- hsa-miR-2276-3p
- hsa-miR-548e-3p
